ptgis
Homo sapiens, Harmonizome dataset GeneRIF Biological Term Annotations

prostaglandin I2 (prostacyclin) synthase. This gene encodes a member of the cytochrome P450 superfamily of enzymes. The cytochrome P450 proteins are monooxygenases which catalyze many reactions involved in drug metabolism and synthesis of cholesterol, steroids and other lipids. However, this protein is considered a member of the cytochrome P450 superfamily on the basis of sequence similarity rather than functional similarity. This endoplasmic reticulum membrane protein catalyzes the conversion of prostglandin H2 to prostacyclin (prostaglandin I2), a potent vasodilator and inhibitor of platelet aggregation. An imbalance of prostacyclin and its physiological antagonist thromboxane A2 contribute to the development of myocardial infarction, stroke, and atherosclerosis. [provided by RefSeq, Jul 2008] (NCBI Entrez Gene Database, 5740)

Set type: biological term
Association: gene-biological term associations from literature-supported statements describing functions of genes
Measurement: association by literature curation

Genes (2):
KCNB1, PTGIS
